Gene list: glutamine family amino acid catabolic process (GO:0009065)
Species: Saccharomyces cerevisiae
Database: YeastEnrichr library GO Biological Process 2018
Set type: genes annotated to a Gene Ontology biological process

Genes (11):
- ASP1 (asparaginase ASP1)
- ASP3-1 (asparaginase ASP3-1)
- ASP3-2 (asparaginase ASP3-2)
- ASP3-3 (asparaginase ASP3-3)
- ASP3-4 (asparaginase ASP3-4)
- CAR2 (ornithine-oxo-acid transaminase)
- GAD1 (glutamate decarboxylase GAD1)
- MBP1 (transcription factor MBP1)
- SWI4 (SBF complex DNA-binding subunit SWI4)
- SWI6 (transcriptional regulator SWI6)
- XBP1 (Xbp1p)
